Gene list: regulation of cytokinesis
Species: Homo sapiens
Database: Harmonizome dataset GO Biological Process Annotations 2015
Description: Any process that modulates the frequency, rate or extent of the division of the cytoplasm of a cell and its separation into two daughter cells. (Gene Ontology, GO_0032465)
Link: http://amigo.geneontology.org/amigo/term/GO:0032465
Set type: biological process

Genes (53):
AURKA AURKB AURKC BBS4 BIRC6 BRCA2 CCP110 CDC25B CDC42 CDC6 CENPV CETN2 CHMP4C CIT CSPP1 CUL3 CXCR5 DRD2 DRD3 E2F7 E2F8 ECT2 ENTR1 FLCN GIPC1
GIT1 IGF1R KIF14 KIF23 KIF3B KLHL21 MAP10 MRGPRX2 OR1A2 OR2A4 PDXP PIN1 PKN2 PKP4 PLK3 PRKCE PRPF40A RACGAP1 RHOA RXFP3 SPAST SSTR5 SVIL TAS1R2 TAS2R13
TEX14 VPS4A ZFYVE19
